microRNA set: RP11-469M7.1
Species: Homo sapiens
Database: miEAA, NPInter precursor

microRNAs (1):
hsa-mir-5094
